Organism: Homo sapiens
Source: Enrichr library Rummagene kinases
Set type: gene sets mined from supplementary tables of open-access papers
Resource: https://rummagene.com/

Genes (476):
AAAS, ABCE1, ACTB, ACTC1, ACTG1, ACTL6A, ADD1, ADD3, AGO2, AGO3, AHNAK, ALB, ALYREF, AMOTL2, ARID1A, ASAP2, ATAD3A, ATAD3B, ATAD3C, ATP5F1A, ATXN2, ATXN2L, BAG2, BANF1, BANP,
BCAS2, BCLAF1, BCOR, C1QBP, CALM1, CAPN2, CAPRIN1, CAPZA1, CASC3, CBFA2T2, CBLL1, CBLL2, CBX4, CCN1, CDC5L, CDK11A, CDK11B, CENPF, CHD2, CHD3, CHTOP, CLINT1, CLTA, CLTC, CPSF1,
CPSF2, CPSF3, CPSF4, CTTN, DCAF7, DCP1A, DDX1, DDX17, DDX18, DDX21, DDX24, DDX3X, DDX5, DDX50, DDX6, DHX15, DHX30, DHX36, DHX9, DIDO1, DNAJA3, DPF2, DPY30, DPYSL3, DSP,
DYNLL1, DYRK1A, EBNA1BP2, ECHS1, EEF1A1, EEF1A1P5, EEF1D, EIF3A, EIF3D, EIF3H, EIF3I, EIF4A1, EIF4A3, EIF4B, EIF4G1, EIF4H, ELAVL1, ELL, ENAH, EPPK1, ERH, EWSR1, EYA3, FAM117B, FAM120A,
FAM193B, FAM53C, FARSA, FBL, FERMT2, FIP1L1, FLNA, FMR1, FRYL, FTSJ3, FUS, FXR1, FXR2, G3BP1, G3BP2, GAPVD1, GLCCI1, GLYR1, GNL3, GRSF1, H1-1, H1-2, H1-4, H1-5, H2AC12,
H2AC4, H2AC8, H2AZ1, H2BC13, H3-3A, H3-5, H3C13, H3C14, H3C15, HCFC1, HERC2, HJURP, HMG20A, HNRNPA0, HNRNPA1, HNRNPA1L2, HNRNPA1L3, HNRNPA2B1, HNRNPA3, HNRNPAB, HNRNPC, HNRNPCL1, HNRNPCL2, HNRNPCL4, HNRNPD,
HNRNPDL, HNRNPF, HNRNPH1, HNRNPH2, HNRNPK, HNRNPL, HNRNPM, HNRNPR, HNRNPU, HNRNPUL1, HNRNPUL2, HP1BP3, HRNR, HSP90AB1, HSP90AB3P, HSPA1A, HSPA5, HSPA8, HSPA9, HSPD1, ICE1, ICE2, IGF2BP1, IGF2BP3, IKBIP,
ILF2, ILF3, INA, KCTD3, KHDRBS1, KIF23, KIF2A, KIF5B, KLC1, KLF5, KPNA3, KPNA4, LARP1, LARP4, LDHA, LMO7, LRCH3, LSM12, LUZP1, LYAR, MAGOHB, MAP1B, MAP7, MAP7D1, MATR3,
MCRIP2, MEIS1, MEPCE, MKI67, MOV10, MRM3, MRPL15, MRPS27, MYCBP2, MYH10, MYH9, MYL12A, MYL12B, MYL9, NCAPH, NCBP1, NCKIPSD, NCOA5, NGDN, NKRF, NKTR, NOC3L, NOP2, NPM1, NUCLEOLIN,
NUFIP2, NUMA1, NUP35, OCIAD1, OFD1, OGFOD1, PABPC1, PABPC3, PABPC4, PAIP1, PALLD, PARP1, PARP2, PBRM1, PBX1, PBX2, PCBP2, PCM1, PCMT1, PCNP, PEG10, PGAM5, PHF14, PLEC, PM20D2,
PNN, POLDIP3, POP1, PPHLN1, PRDX1, PRDX5, PRPF19, PRPF8, PRRC2A, PRRC2C, PTBP1, PWP1, RACGAP1, RAI1, RALY, RAN, RBBP4, RBBP7, RBM14, RBM14-RBM4, RBM27, RBM28, RBM4, RBM6, RBMS1,
RBMS2, RBMX, RCN2, REPIN1, RNF114, RNF169, RNPS1, RPA2, RPL10A, RPL11, RPL12, RPL13, RPL13A, RPL14, RPL15, RPL17, RPL18, RPL18A, RPL19, RPL21, RPL22, RPL23, RPL23A, RPL24, RPL26,
RPL26L1, RPL27, RPL27A, RPL28, RPL29, RPL3, RPL30, RPL31, RPL32, RPL34, RPL35A, RPL36, RPL37A, RPL37AP8, RPL4, RPL5, RPL6, RPL7, RPL7A, RPL8, RPL9, RPLP0, RPLP0P6, RPLP1, RPLP2,
RPS11, RPS12, RPS13, RPS14, RPS15, RPS15A, RPS16, RPS17, RPS18, RPS19, RPS2, RPS20, RPS23, RPS24, RPS25, RPS26, RPS26P11, RPS27, RPS27A, RPS29, RPS3, RPS3A, RPS4X, RPS6, RPS7,
RPS8, RPS9, RRBP1, RRP12, RRP1B, RRS1, RSL1D1, RTCB, SACK1H, SAFB, SAFB2, SAP30BP, SEC13, SEC16A, SEC24C, SERBP1, SF1, SF3A1, SF3B1, SF3B2, SF3B4, SF3B5, SFN, SHKBP1, SKP1,
SLC25A5, SLK, SLTM, SMARCA2, SMARCA4, SMARCB1, SMARCC1, SMARCC2, SMARCD1, SMARCE1, SNRNP200, SNRNP70, SNRPB, SNRPD1, SNRPD3, SNRPE, SNX24, SON, SPATS2, SPATS2L, SPEN, SRGAP1, SRP14, SRRM2, SRSF1,
SRSF10, SRSF3, SRSF7, SRSF9, SSB, SSRP1, STAU1, STAU2, STK3, STK4, STRBP, SUPT16H, SYF2, SYNCRIP, TAF15, TARDBP, TBL1XR1, TCF12, TCP1, TDRD3, TECR, TFG, TGFB1I1, THRAP3, TJP1,
TJP2, TMPO, TNRC6B, TOP2A, TOP3B, TPM1, TRA2A, TRA2B, TRAF4, TRAF7, TRIM21, TRMT112, TROAP, TSLIG3A, TSPYL1, TSPYL6, TUBA1C, TUBA3C, TUBA3D, TUBA4A, TUBB, TUBB4A, TUBB4B, TUBB6, TUFM,
TWNK, UBAP2, UNK, UPF1, USP7, VASP, VIM, WDR33, WTAP, XPNPEP3, XRCC5, XRCC6, XRN2, YBX1, YBX3, YLPM1, YTHDC2, YWHAE, YWHAQ, YWHAZ, ZBTB1, ZC3H13, ZC3H4, ZFR, ZNF48,
ZNF638

Gene list: PMC6461666-41598 2019 42445 MOESM2 ESM.xlsx-HTE-IgG DYRK1A-AbN-Gene Symbol DYRK1A
Study: PMC6461666
